# microcystin transport

Organism: Mus musculus
Source: Gene Ontology annotations
Aspect: biological process
Evidence codes: IMP mutant phenotype

The directed movement of a microcystin into, out of or within a cell, or between cells, by means of some agent such as a transporter or pore.

Genes annotated directly (1):
- Slco1b2 (solute carrier organic anion transporter family, member 1b2): acts upstream of or within, IMP (occurs in hepatocyte) PMID:18296417

Identifier: GO:1905431
Parent terms: is a nitrogen compound transport
